Transcription factor: Hmga1b (high mobility group AT-hook 1B)
Species: Mus musculus
Database: DoRothEA, low-confidence levels D and E
Confidence scale: A (highest, curated) to E (lowest, predicted from motifs or co-expression)

Confidence D, negative mode of regulation (3):
Brca1, Cdh1, Xpa

Confidence D, positive mode of regulation (14):
Pou1f1 Rag2 Kl Il2ra Cdc25a Sp1 Cd44 Trp53 Cryab Insr Fgl1 Ptgs2 Twist1 Il1b
